Organism: Drosophila melanogaster
Source: FlyBase gene groups

Cytosolic isoleucine-tat transfer rnas (TRNA-C-ILE-TAT) (2):
- tRNA:Ile-TAT-1-1 (transfer RNA:Isoleucine-TAT 1-1)
- tRNA:Ile-TAT-1-2 (transfer RNA:Isoleucine-TAT 1-2)

Cytosolic isoleucine-aat transfer rnas (TRNA-C-ILE-AAT) (10):
- tRNA:Ile-AAT-2-1Psi (transfer RNA:Isoleucine-AAT 2-1 pseudogene)
- tRNA:Ile-AAT-1-5 (transfer RNA:Isoleucine-AAT 1-5)
- tRNA:Ile-AAT-1-3 (transfer RNA:Isoleucine-AAT 1-3)
- tRNA:Ile-AAT-1-8 (transfer RNA:Isoleucine-AAT 1-8)
- tRNA:Ile-AAT-1-9 (transfer RNA:Isoleucine-AAT 1-9)
- tRNA:Ile-AAT-1-6 (transfer RNA:Isoleucine-AAT 1-6)
- tRNA:Ile-AAT-1-1 (transfer RNA:Isoleucine-AAT 1-1)
- tRNA:Ile-AAT-1-7 (transfer RNA:Isoleucine-AAT 1-7)
- tRNA:Ile-AAT-1-2 (transfer RNA:Isoleucine-AAT 1-2)
- tRNA:Ile-AAT-1-4 (transfer RNA:Isoleucine-AAT 1-4)

Gene group: Cytosolic isoleucine transfer rnas (TRNA-C-ILE)
Identifier: FBgg0000402
Parent terms: subgroup of Cytosolic transfer rnas (TRNA-C)
Child terms with annotated genes: Cytosolic isoleucine-tat transfer rnas (TRNA-C-ILE-TAT) (2); Cytosolic isoleucine-aat transfer rnas (TRNA-C-ILE-AAT) (10)
